Organism: Homo sapiens
Source: Enrichr library ENCODE TF ChIP-seq 2015
Set type: target genes near binding peaks of a transcription factor in ChIP experiments
Resource: http://genome.ucsc.edu/ENCODE/downloads.html

Genes (1999):
TMEM135, USP21, DRC5, FA2H, TBC1D10C, MED15, PADI2, STXBP4, TMEM183BP, IFT88, GET1, RTL8A, PARD6B, ABHD10, CLEC17A, NOD1, PRPF19, PFKL, SIK2, H3C4, SNORD19B, RALGAPA1, TBCEL, PITPNM1, GAS2L3,
RAB35, MCFD2, VPS41, SUGT1P3, MYL12B, MIER3, CBX4, OAF, LOC729852, AP3D1, TMEM9B, SMIM11, VWA8, MYADML, PPM1M, LILRB1, MRGBP, ZNF593, TTC14, PPA1, ARPC4-TTLL3, RBAK-RBAKDN, ZNF785, KCNN3, SAC3D1,
INPP5K, POMT1, CYP51A1, UMPS, POGLUT2, SUCLG2, LINC00336, SPTAN1, CNNM4, EXOC2, ZNF585B, EDC3, EIF2B1, STOML2, ENTPD3-AS1, FCHSD1, TUG1, RBBP9, ZNF286B, EPB41L5, ZFAND2B, FKBPL, ABCF3, GTF2A2, GSS,
CPSF2, PILRB, COPE, YLPM1, XRCC2, ZNF530, B3GAT3, DTYMK, SEM1, AHR, ATP5MF, CD46, FAM219A, RUNDC1, PWP2, TBCD, SLC31A1, MED6, GRHPR, GPD1L, ZNF622, UTP20, NIPSNAP3B, RCN2, IDH3A,
UBE2G1, UBALD1, MIR2110, CFP, RHOT2, AHCYL1, SH2D4B, NANS, ASB3, CSPP1, EMD, GOLIM4, LOC285074, CRK, MIPEP, RNF115, ATP5PD, DNAJC28, TTC27, AARSD1, EIF3B, UNC13D, PSMD12, MRM2, MIR4707,
PDK3, KCTD5, SEPTIN8, ERLEC1, EIF1AD, HCFC2, SBF1, ACOX3, BRMS1, GCC1, GATB, BECN1, TIMM29, MCRIP2, HMG20A, LOC220729, AIP, LRWD1, RIPK2, RAD1, SLC36A1, TUBD1, UBAC2-AS1, PPP1R2, LOC100289230,
MIR631, GSTM1, OTULIN, ORC1, LCAT, BMS1, ADGRG5, ARFGAP1, URB2, RNU4ATAC, SMUG1, LOC100288069, MED16, ZNF529, SURF4, DZANK1, ARHGAP5-AS1, ZNF138, ITGB3BP, HNRNPA1L2, S1PR2, PDXDC2P, G3BP1, TRIAP1, LOC386758,
NQO1, LOC100379224, RAB11FIP1, WDR5, ZNF597, NOLC1, SUN1, CNOT4, ZNF548, POLR2J4, EOLA2, PSMA6, PTRH2, UQCC2, TRIM14, EXOSC7, PUS1, RMI2, KRT10-AS1, DCTD, HERC5, NBPF3, NUCB1, SNU13, AGL,
PLCB2, TUFT1, PLEKHM3, COA4, LOC642846, TYW3, RAB22A, STARD9, METTL16, CAMLG, ADSL, LOC100630923, GPKOW, ALG10B, CCDC126, PEG10, MID1IP1, GON4L, SIK1, SNAPC2, FDX1, SPATA2, TBCCD1, DDX20, PKN3,
MRPL2, MRPL46, NF1, MED8, GUK1, ZBTB47, NUDT9, RBAK, GSTM2, CTSO, FAM174B, UPF1, HSD17B10, KIF23, ERCC8, DDI2, SLC19A1, PPP1CA, SLC49A4, MUL1, MIR1976, PTDSS2, RPS16, UBAP2L, EEPD1,
TSC1, RUBCNL, DDX56, TMEM126B, MTERF2, HIGD1A, LOC100132215, ZNF554, SP140L, MPP1, SSR4, RAB6A, CDK2, CD302, LOC643339, ZNF799, PIDD1, ARHGAP12, DNASE1L2, LUZP1, PIF1, WDFY2, LIPA, UCK1, AREL1,
ERRFI1, SPDL1, IBTK, RSRC2, GNL3L, PIGC, TBC1D13, TMEM14A, GOPC, TMEM183A, CEP41, CYSLTR1, ARL6IP4, ELOA, ZBTB7A, ATXN7L2, PECR, CNDP2, MAP3K12, FAM8A1, ARMC1, IFRD2, TBC1D5, FCHSD2, PML,
ATIC, BORCS8-MEF2B, SNX19, TMPPE, THAP3, MOGS, INO80B, CFAP70, RAB7A, CDCA5, RNF32-DT, PPWD1, UPP1, ARF5, PTTG1, CDC37L1, ZBTB3, LPCAT3, SERBP1, PPIE, KLHL18, BCL2L2, EID2, MRTO4, SDHA,
PABIR1, SARS2, ABHD8, RGS14, CDKN2A, COPS7B, SLC9C1, MMACHC, NOL10, LEKR1, UBA7, MNX1-AS1, MIR148A, MEAF6, ZNF714, UBOX5, NR1H2, RSL1D1, H2AC11, CYB5A, TGS1, GON7, PGPEP1, CCDC127, LOC100131089,
UBE2F-SCLY, C5orf22, MIR4517, ATMIN, SGPL1, AHSA1, UBE2T, ICAM3, ANXA6, SLC41A1, DCAF16, FAM220A, QSOX2, CD99L2, RP9P, B3GNT8, COG3, LOC100507246, SUMO2, TUFM, ENOX2, CST3, DRAM2, MYL12A, TYW2,
ZSCAN32, ARMCX6, NAA30, SLC16A3, IRS2, ZNF501, PRPSAP2, PSMB7, RFWD3, GTF2H3, UBE2D2, YPEL1, ZNF503, MCU, IPPK, CMC4, PRKAR2A, HDAC3, MED21, LPAR1, PRKAG1, ZNF749, CRLF2, CLK2, ZNF737,
RARS2, ZSCAN25, P2RY11, ZNHIT3, LOC100505576, PGLYRP1, STK38, STARD3NL, TBC1D2B, ADAT2, CABYR, BLOC1S3, MMS22L, KLF8, MAP2K3, ADA, GUSBP4, URGCP, FBXO4, POFUT3, ZC3H7B, DSTYK, TMEM25, RPS28, ZNF564,
SPAG8, ATP6V0A2, SPIN2B, SLF1, PAK6, UBA6-DT, C1D, HEPH, CTTNBP2NL, TCERG1, KPTN, YKT6, NLE1, PAN3, SH2D2A, PRELID3A, BUD23, ZDHHC24, TUBB2A, FYRD1, MIR3939, CYBRD1, CFAP141, PAFAH2, GEMIN6,
JPX, DYNC2I1, SMNDC1, ZNF703, LOC253039, GUSBP1, TNIK, ZNF202, AIRIM, SLC37A3, SMARCD1, CCNA2, SENP1, TBCE, MAP3K1, PFN2, PPIL4, MISO1, TSPYL5, TTC1, CDKL3, LOC100505715, ZNF182, GK5, TXNL1,
UBE2E3, ETV5, ZC3H13, EIF2B2, LOC731275, LOC255512, PTPDC1, ZNF132, APOOL, WDR48, MIR3615, FAM114A1, IQCB1, LOC595101, CYLD, CALCOCO1, SLC46A3, EMG1, LRRC73, TARS2, LOC100507501, SPAG16, ZNF687, SELENOW, RPL4,
LATS2, NUCLEOLIN, GOLGA7, HCLS1, MAGT1, MED18, CRELD1, LRCH1, FAM32A, PDIA3, PDCD5, MED30, CHST2, NSMCE3, ZNF629, MIR2116, TMED10, DCAF8, KCTD18, RRM2B, MED23, THYN1, CHMP1B, HSBP1L1, UBXN1,
HAUS5, ADAM22, ZNF343, ACAP1, DAD1, GLT8D1, ELOC, ARRDC2, MIS18A, MOB3A, TMEM219, GABPA, PPP2R5B, HSD17B11, ULK4, MELTF, SETDB1, CBX6, MARCHF2, ASNS, DYNLT2B, MIR145, ECE2, NOPCHAP1, SKAP1,
VAC14, G0S2, GATC, EEIG1, LOC202781, C17orf100, GOSR2, LSM4, ALG2, FAM221A, RNF8, AP1B1, KIAA0319L, FLVCR1-DT, MTERF1, MIR181A2HG, TPD52L2, ORMDL1, SPINDOC, CSNK1G3, SLC25A38, SPRYD4, SLC66A2, ARSG, FAM43A,
ZBED8L, LETM2, TPRKB, ATG10, LOC100506023, GCDH, RBCK1, SMCHD1, IFI16, OAT, TMEM129, NUMBL, RPUSD2, CCDC71, POF1B, HINT1, NEK2, ZFHX2, SYAP1, NIPBL, ESYT1, LCA5, MRPS16, CCDC9, CALCRL,
LOC100130855, ZDHHC4, GART, AGFG2, GNB1, ROM1, DCAF5, ZNF696, TOMM22, AMZ2P1, ALDH2, RALGPS1, ATL3, UBTD2, TUBGCP3, PDGFRB, TOR1AIP2, TEX261, POM121C, MRPS27, ST13, ZNF788P, PIK3C3, PIK3R1, TSLIG3A,
PIGH, CRYBB2P1, ODF2L, LOC152217, BIVM, RMND5A, ABCB7, CENPC, LOC401431, TMEM177, BLVRA, ZNF684, CYTH4, PTBP3, SMU1, RNF166, USP14, LOC728752, CEP350, FBXW8, RER1, EID3, RRP1B, SUSD3, GSN,
SDHAF1, GNPAT, PFDN2, C9orf85, LIG4, RAP1B, CDK1, CASTOR3P, CWC15, CARD16, SCAND2P, POLR2D, IFT122, PON2, ING4, ZBTB48, ANKRD16, ANKS1A, EXPH5, ERMAP, PNOC, S100A13, ABHD13, TNKS2, MRPL44,
RAD51C, TNFAIP1, PAPSS1, HNRNPM, ZCCHC4, ARIH2OS, BAG4, NGLY1, HCST, PPP5C, SLC19A2, TP53INP1, CERS5, MLXIP, SURF2, DIP2B, PIGQ, ZNF426, SLC16A11, CYRIA, TMCC3, SYS1-DBNDD2, ADIG, RPS7, SETD4,
CCDC159, PPP2CB, FITM2, SHCBP1, ARL2-SNX15, CYTH2, CCDC57, ZNF878, GLMN, ZNF774, ZMAT3, KDM5C, OAZ1, CZIB, NHLRC4, DVL2, MRPS24, RAD21, ZNF776, HTATIP2, STEEP1, LOC647979, NCBP1, APEH, UBE2F,
RNF123, NAT9, COQ10B, BAP1, DOK2, ABHD3, NOP2, SS18L2, NSUN5, CAPN5, NUFIP1, GZF1, RANBP6, PLEKHM1P1, FBXO32, CKS2, SLC38A10, LRRC47, MARK3, JMJD6, UBE2A, PXK, LZTFL1, SBDS, RNF26,
PNPO, BBLN, DCP1B, ZNF836, CTU1, RABEPK, ESAM, GPRASP3, LOC100289561, PRUNE1, ABTB2, ITGB7, NUDCD3, RIC3, WAS, SRFBP1, CCDC22, EIF2AK4, BCL2L2-PABPN1, GADD45G, EXOSC2, MBTPS2, STXBP2, ATP5MF-PTCD1, ACLY,
OTUD3, LOC150381, RGP1, MARS2, ZNF324B, CASP4, TNFRSF10A, HES6, LOC100505687, TOR1B, ANKRD26, CTNS, NT5DC3, ALDOA, STIMATE, ZC2HC1A, CCDC124, DNASE2, EPHA4, BLK, POLR3K, GOT2, OGDHL, VPS33B, KIAA1586,
PRTFDC1, TMEM120A, CCNI2, ERLIN1, UNC93B1, HSP90AB1, MTMR1, DDX39A, RRN3, COQ2, WNK1, LOC643837, UBE2E2, SHKBP1, TOR1A, LHPP, ZDHHC3, SNRNP48, ZNF837, CSRP2, BTBD10, SMG6, MTCH2, SGO2, NR4A3,
MIR3928, BRPF1, DCPH1, NUAK2, MARCHF8, ESPL1, TRMU, CCDC93, RPRD1A, PI4K2A, EPOP, LOC730101, CIAO1, LOC441242, ZNF256, BLTP3A, EHHADH, LOC254128, PKP4, ASPH, ICMT, PAG1, LOC147727, HDAC1, ZNF701,
MAP3K7, LOC387723, TOMM34, RTF1, RGS2, SRP9, LAMTOR4, ALPK1, SUPT5H, ARMCX4, YPEL2, KIF9-AS1, BTF3, NPLOC4, QTRT1, SOCS3, HGS, MBD5, TAB1, CDK19, NACC2, TRAPPC13, MCUB, ZNF576, ARL2,
ZNF610, POLDIP2, CBX8, RPL39L, YIPF1, DCAF15, LOC148189, XRRA1, MRPL33, STAT5B, DHTKD1, MAPK9, H2BC8, TBC1D19, AMN1, MT1X, PFKM, TMEM203, ADPRHL1, RPUSD4, USP53, MIR1281, WDR20, CD300A, SORT1,
ZBTB2, YBEY, ZNF674, ZNF700, NMT1, PGM2, C19orf18, DYNLT3, COX8A, NDUFAF4, INTS11, PARVG, RNASEH1, LOC100507466, UTP14A, ZSCAN12, SNRK, C12orf43, MAFG, IL6ST, COPS6, RASSF1, RAD9A, LOC100652768, DNAJC11,
FBXL20, PAF1, ZNF518B, ZNF844, ARHGEF18, RALBP1, TVP23B, SPA17, FAHD1, PTPN4, CITED2, TOP3B, HMCES, KLHDC1, SPPL2B, LOC100134368, ASL, NKAPD1, UBL7, MCOLN1, ELP3, NOA1, MPHOSPH8, NUDT1, FAM114A2,
HM13, ALDH1B1, XPR1, SNHG32, EXOC6B, CD79B, CEP19, CEP85, PPP1CC, ZNF397, ZNF813, TNS2, PDS5A, ABRAXAS2, CHD8, INPP5B, HELB, TLE4, WTAP, AARS2, MRPL30, TBC1D31, PAIP2B, TRIM56, ZFP82,
STAM, ZDHHC16, TAOK2, ZNF382, PRDX4, PCSK7, TYW1, TRIM4, SUMO3, CALHM1, TTC4, TXK, FIBP, GUSBP11, ACOT9, PRSS53, FANCE, BBS1, FHIP2A, SPEF1, KIF9, KXD1, L3MBTL2, ZNF586, RTP4,
GGCX, PAFAH1B2, EPN1, LOC100499467, SLC16A6, MIR4712, CEP76, CCDC121, HIF1AN, TAF6L, CHD4, PMS2P3, SAP18, HSF1, SAAL1, TXNDC16, AP2M1, TXNL4A, KPNA2, MYO9B, TOGARAM1, SNW1, HIBCH, ARHGAP31, SPRING1,
MRPS7, ZNF136, MANF, SUFU, SNORA63, ASB6, SPRED2, BAG3, IFT20, WDR18, PIGY, PLCL2, EVC, PKMYT1, ZNF234, UGGT1, SNORA56, SREK1IP1, IDS, MAVS, RTF2, GIGYF2, POLR2M, NUP210, ATG4D,
SAP30L-AS1, RFX5, TASOR2, TMEM107, TIMM17A, LAT, TOMM20L, PAM, PRIM2, TUBA1C, NOP10, RYBP, ZNF563, CRTC2, TROAP, PCNX4, ZNF362, FEM1A, DAAM1, IFT56, RSPRY1, GPR180, CCDC169, EIF2B4, ZNF212,
SENP2, PITPNA, MIR4674, URB1-DT, ZNF773, NOSIP, MRPL45, ACTN4, BLCAP, LACTB, FECH, ZNF493, HSPBAP1, NAPSB, ARPP19, CCDC13, PTPN2, MRPS31, DDX31, CDIP1, RAB3D, ZNF346, INTS1, RBBP5, ZMIZ1,
BORCS8, LMAN2L, NHERF1, SERPINB1, KBTBD6, LAS1L, LOC100507462, PAK4, SLC25A39, DUSP18, RLF, THAP2, SLC25A15, FAHD2A, MRPL39, ZMPSTE24, LRBA, PI4KA, SHMT1, ZFAND1, LMTK2, DNAJC18, KBTBD7, ZNF709, RCC2,
FLJ33065, ZNF575, LPAR5, GLRX3, FSCN3, KDM6A, PJA2, ACRBP, ETFRF1, N4BP2, ST6GAL1, CDIN1, GTPBP10, N4BP2L2, TAF6, LAMTOR2, METTL15, SMARCD2, SEC16A, SKIC3, BEND3, RASL11B, PSMG3-AS1, LY9, HNRNPLL,
STOM, LOC150776, NR6A1, SLC12A2-DT, GALT, NLRP1, C1QBP, FOS, RAB1B, AAGAB, YAE1, ZMYND10, ZNRF1, RPAP1, CMTM3, NDUFS8, PDZD11, ZNG1C, SWAP70, HES1, SAMM50, SNORD92, RND1, ANO9, UBR4,
TSC2, POM121, TMEM160, EAF2, SDC4, CDC40, ZNF615, RAB2B, ABHD6, LOC149086, ZNF724, NUP85, ZNF843, SSR3, ALAS1, TMEM243, DPY30, C1GALT1C1, EPCIP-AS1, TIMM17B, TADA2A, ABT1, ACAT1, GPN3, DMWD,
KATNA1, ARPC1A, ZNF551, SMIM7, NUBPL, SLCO4A1, H2AC14, MIR570, SNORA70, ACOX1, C11orf71, RIN3, PIP4K2C, EIF3H, MRPS18A, SIRT7, AKAP10, SNORA84, DTX3L, NUF2, ZNF512, NDEL1, PIK3CA, KLC1, TAF3,
UBE2E1, FBXW2, SDF2, ACTR10, ZW10, CAPN7, SSR2, EML3, LSM6, LOC401588, MFSD6, XPO5, UBXN7, PIK3R6, DCUN1D4, MIR1206, DEPDC1B, SLC8B1, CFAP53, TMF1, HDHD2, DDX41, LOC150197, GGH, PPDPF,
GNAI2, RPSA2, MRPS26, GALNT11, ZNF213, PIGG, MIR1181, SLC6A20, TBC1D9B, CASC3, PDE4D, NDUFA12, ZNF441, NOL9, ZNF791, FAM151B, ACSF3, CDKN2C, GDI2, ISCA1, POLR2F, CLEC16A, KIAA1143, IFT22, ZNF519,
LEPROTL1, SLC12A7, MAP1S, ENTR1, EYA3, IAH1, SLX4, RAB39A, SLU7, SLC25A43, ZCCHC7, DHODH, LOC100288842, RBM27, ZNF484, AP1M1, CCNB1, METTL13, FRMD8, FSAF1, EIF1B, NUDT21, LOC440288, BPNT1, ZUP1,
EMC1, RTL8C, GRINA, CLIC4, CBX1, ME2, TECPR2, PRPF3, STRN4, DNMBP, TAMALIN, NPHP3-AS1, IFNAR1, HEXA-AS1, MIR4437, KLHL17, MAST4, WASHC2C, ZNF461, BMS1P4, WFDC3, H2AC17, AP3B1, ZMYM1, ZNF527,
ERCC6, MAPK8IP1, OR2L13, PANK3, FAM241A, SAMHD1, FAM86HP, SIL1, NDUFV3, IDUA, PSMG3, HMGN5, METTL18, TMUB2, NUDT5, CASP9, H3C13, SF3A3, CNOT10, TMEM131L, DGAT1, BPHL, RAB33B, NUDT8, ZNF559-ZNF177,
AKAP17A, ZNF180, MIR144, SSU72, TP53TG1, ATXN2, SQOR, CHCHD10, CEP131, ABRAXAS1, KDM3A, GCAT, ZNF765, WDR31, SNORA20, BIN3, VPS4B, MIR2861, PPFIBP1, TNFRSF1B, C6orf89, CNTROB, C19orf25, LEMD3, THADA,
ZNF445, CASP2, COL23A1, BCAS2, COMMD2, ARNT, MAP3K14, LEO1, ARL16, SLC20A2, SEPTIN7P2, FAM86C1P, LRRC42, UBE2D4, SCARB2, SH3BP1, THEM6, CARD9, PCGF6, TRIT1, SWI5, ATP6V0A1, ZNF480, LOC442421, CETN3,
LOC100506866, FUCA1, BRAP, STK24, WDR44, TRAPPC2L, POFUT1, HACD3, CALML4, EAF1, BYSL, PCYT1A, TRMT10C, PDIA4, ALKBH2, BRD3OS, WBP2NL, OTUD7B, LEMD2, DOK1, CERS6, SLC25A16, GLMP, SAR1B, LOC645431,
KCND2, DNAJC10, ADAR, TK1, CCDC77, DYNC2I2, ZFP2, KLHL7, MTF2, TSPAN14, AAR2, GPX2, MIR15B, YPEL4, SPATA20, ZC3H11A, DMRT2, CEP55, RRS1, IKZF5, LOC100505549, LOC285484, POMP, COPS2, DFFA,
NOL8, SDHAP2, IFI27L2, NABP2, SMYD4, ZKSCAN3, TIGD7, CCDC88C, NUP93, G2E3, FDX2, MPZL1, TRAPPC2, NDUFAF2, KLHL23, VAMP3, NPHP4, ZNF431, KCTD12, KMT5C, PDLIM2, H2BC18, RPL13, EIF3E, NUP107,
RTCA, SUMO1, ZNF211, COG6, ITGAX, AURKB, GNPTG, SH2D3C, SLC25A24, COX14, SMG8, INTS9, S100A6, ZNF417, AP2B1, CCT5, WASHC2A, GTF3C5, SYK, ARL14EP, TEX10, GAK, COMTD1, CTDSPL2, APTX,
G6PC3, ZNF75A, SRPK1, ZNF12, SLC25A4, ATP6V1E1, KDM2A, VPS33A, NMD3, CHSY1, DCAF6, NUDT2, TMCO1, PHB1, DMAP1, CBLB, DCAF10, PFAS, SRSF9, INO80B-WBP1, TMEM50B, DDX21, NDUFA7, TOP6BL, ZNF44,
NCOR1, SCAF4, GOLGA5, UBE2K, CPSF4, GNB2, WDR70, GNA13, BAX, MTCP1, PARD3, ETV3, SGTB, UBE3D, LRR1, NOTCH2NLA, CHMP7, DUS2, KIFBP, ARV1, MLH3, KLHL21, ZNF350, LRRC27, RAB8B,
EIF4H, MUTYH, THOC6, LOC100272228, GPAM, ATF6B, PTPN11, TMEM161A, RIDA, PLEKHO1, PNKP, LOC257358, NTAN1, GPR63, TTF1, STYX, SAFB2, ZER1, DNTTIP1, MOB1B, NUDT13, TMEM214, INPP5A, COX7B, LOC100506714,
ATP6AP1, CINP, NOP9, LOC439994, MIR4657, TBC1D20, ADAT1, TIMM8A, PAIP2, NOC4L, C15orf61, ERBB2, ZNF845, FAM24B-CUZD1, LOC100507564, ARFIP1, UGDH, TDRKH, GPX1, EIF2S3, ZNF875, FAM120B, CHD9, TPCN2, MED1,
NDUFAF1, SEC63, MMAB, ITGB8, PKD2L2, DNAJC25-GNG10, FCER1G, PPARGC1B, IKZF3, IRAK3, CPNE3, ZNF665, VPS18, STAT2, EARS2, TNFSF13, PSMD7, HYCC1, ZNF408, DARS2, RNF32, TFIP11, LYRM2, MOV10, BFAR,
ZNF3, MIR4523, KDM5B, FRYL, LACTB2, GMPPA, EDC4, LOC100506963, STMP1, COA6, NEU3, ZNG1E, NDOR1, RNMT, SLC50A1, DCUN1D1, POLR2B, DNAJC5, NISCH, ARFRP1, ZC3HC1, URM1, PTGES2, PCIF1, ACP6,
COQ4, LMNA, EIF2AK1, SPSB1, CRTC1, SMIM20, LOC100616668, ATP5IF1, NFYA, RIOK1, UTP6, ZNF440, UHRF1, KAT2A, PIGL, DNAJC3, RNU12, HPS4, SLC37A2, ZCCHC8, MROH8, TSPYL4, RUSC1, EMC4, RPP40,
MCOLN3, MTRR, LINC03040, COPS4, LOC400027, MPI, TENT5A, ITGB1BP1, LOC100505681, PTMS, ARFGAP2, ADPGK, SBNO2, THOP1, MYO6, KLHL6, NOCT, DNAJA3, LINC00426, LOC100507032, TSC22D4, EFCAB11, ZNF438, ZSCAN9, TNFSF10,
TJAP1, MTHFD1, DKC1, METAP1D, B3GNT2, PCYOX1, POLR3GL, ADAMTS13, AATF, GPATCH4, LYL1, PLEKHA3, EFNA4, MYCBP, RAD54L, VPS11, DCTN3, DDA1, ZNF707, KRI1, HSBP1, YEATS2, ZMAT1, MYNN, ALG12,
ZNF611, SNORD52, ZNF8, DHRS1, NLRC3, CTSD, ABCA15P, ACY1, H2BC6, SNRNP40, TM9SF2, ACAD10, TUBG2, COX5A, ZNF491, GSTM4, RPAIN, UBE4A, UBE2W, MAK16, MRPS10, KLF2, RPF2, TRMT11, CSNK2A1,
RTRAF, H2AC13, RPAP2, DCP2, EFNB1, STAG3L4, TFDP2, ATP10D, DLGAP5, LOC100286938, C2CD2, METTL2A, DLL4, RELL2, PSTPIP2, KIF21B, LOC100286844, PGS1, LSM7, MRPL55, PLEKHF1, CCDC169-SOHLH2, APOBEC3C, KLF16, C8orf82,
LOC100127983, ADIPOR2, HNRNPH1, NAT14, SPOUT1, FASTKD4, MCMDC2, MRPL1, ZNF92, ACBD3, PELI1, DOCK8, C16orf54, NAA35, POLH, VTI1A, KIF18A, WFIKKN1, DDX19B, SAP30BP, STK16, SMURF2, ENPP2, NXPE3, CDKN3,
TRAK2, LRRC14, TALDO1, LOC654342, TBL2, ZXDB, ZNF585A, FBXO21, CD81, PLD2, SEC22B, SNX10, TMEM41B, RNF185, VMP1, LOC100289495, TRAPPC4, SDAD1, CLNK, RPL18, BBX, PSMA3, GFI1, SLFN11, SLC35A5,
ATP7A, NDUFA9, CTDP1, LOC100134713, GDAP2, MIMS1, USB1, NOM1, FASTKD5, BRIX1, LOC100129961, ARL4D, METTL6, ARHGAP45, TIMMDC1, MSMO1, TEX264, GPATCH3, LINC02878, ELP1, SNAI1, MRPS25, GFOD3P, SMAD1, PDCD11,
RELCH, GOT1, VCF2, UTP25, SACK1G, RP9, OCIAD2, PMS2, IFFO1, TRNAU1AP, LOC100507173, CEP290, ZNF419, FERRY3, CYB561D1, CENPV, COX11, MAGOH, HEBP2, PCNA-AS1, NIT1, CCDC191, METTL5, INTS5, SLC35F6,
DNAJC25, NARF, AMACR, CELF1, MAP3K13, ACAD11, TOR2A, ZNF14, KYAT1, MAN2B2, C22orf23, GNA15, CRKL, MSL3B, SLC36A4, ATP5MG, PFKFB3, KIF15, LOC100306951, USP39, PFKFB2, MAD2L1BP, NAA25, SH3BGR, TXLNG,
AP5S1, PSMC4, MRE11, GPHRB, IL17RB, ENO2, LUC7L3, DAGLB, COPS5, ABHD17A, MTNAP1, FANCC, NKTR, ITGAL, GIT2, EFHD2, PNPT1, SLC17A5, P2RY1, SLC35A3, RBM12B-AS1, LRRC59, SMDT1, MTMR4, RINL,
POLD3, CYB5R5, QPCTL, CDK11A, PHF21A, MIR4322, ZNF418, MPHOSPH6, ATG12, PEX19, ZFYVE16, SNX17, NT5DC1, ORC3, PCMTD2, LOC100133091, H2BC4, IER5L, GRIN2A, ATG2A, MFSD2B, METTL2B, ENTPD4, SPIN1, FAM24B,
LCMT1, ZNF568, PPP1R12B, SYNJ1, ENGASE, FHIP1A, CTNNB1, LRRC20, PPARD, CTTN, C6orf52, SMYD3, LOC399815, TEX30, ZNF433, TIMELESS, HILPDA, SAPCD2, CHST7, C9orf78, PPP2R3B, LOC100505746, KAT2B, ZNF169, ZNF266,
TCEA1, STIMATE-MUSTN1, COLGALT1, CCM2, GARRE1, NIN, PPP1R8, LIME1, COG4, FHOD3, DCP1A, INO80, CASP8, RBM25, ABHD17C, HIC1, RABL2A, ZNF826P, SDF4, TMEM53, DGCR6L, TSR3, DLGAP1, RCBTB1

Gene list: POLR2AphosphoS2 GM12878 hg19
